microRNA set: spindle pole
Species: Homo sapiens
Database: miEAA, miRPathDB GO Cellular component mature

microRNAs (7):
- hsa-miR-3659
- hsa-miR-149-5p
- hsa-miR-25-3p
- hsa-miR-193b-3p
- hsa-miR-92a-3p
- hsa-miR-192-5p
- hsa-miR-215-5p
